Transcription factor: ZNF19 (zinc finger protein 19)
Species: Homo sapiens
Database: TFLink, small- and large-scale evidence

Targets (12):
CASC3, DHX29, TTC1, STAT6, GOLM2, STX6, KLHDC9, MTREX, RND1, GLG1, CBX3, HNRNPA2B1
